Organism: Homo sapiens
Source: Enrichr library PFOCR Pathways 2023
Set type: genes read from a pathway figure of a published paper
Resource: https://pfocr.wikipathways.org/

Genes (63):
- ADAM9 (ADAM metallopeptidase domain 9)
- BCL6 (BCL6 transcription repressor)
- BRD4 (bromodomain containing 4)
- CAT (catalase)
- CBX2 (chromobox 2)
- CDK2 (cyclin dependent kinase 2)
- CREB1 (cAMP responsive element binding protein 1)
- DNMT1 (DNA methyltransferase 1)
- E2F2 (E2F transcription factor 2)
- E2F3 (E2F transcription factor 3)
- EGFR (epidermal growth factor receptor)
- FADD (Fas associated via death domain)
- FGF4 (fibroblast growth factor 4)
- FGF9 (fibroblast growth factor 9)
- FGFR2 (fibroblast growth factor receptor 2)
- FRS2 (fibroblast growth factor receptor substrate 2)
- GRB2 (growth factor receptor bound protein 2)
- GSK3B (glycogen synthase kinase 3 beta)
- HGF (hepatocyte growth factor)
- HIF1A (hypoxia inducible factor 1 subunit alpha)
- HRAS (HRas proto-oncogene, GTPase)
- IFNG (interferon gamma)
- IGF1 (insulin like growth factor 1)
- IL13RA2 (interleukin 13 receptor subunit alpha 2)
- IL4R (interleukin 4 receptor)
- ILK (integrin linked kinase)
- IRF1 (interferon regulatory factor 1)
- IRF8 (interferon regulatory factor 8)
- IRS1 (insulin receptor substrate 1)
- IRS2 (insulin receptor substrate 2)
- JAK1 (Janus kinase 1)
- JAK2 (Janus kinase 2)
- JUN (Jun proto-oncogene, AP-1 transcription factor subunit)
- LIF (LIF interleukin 6 family cytokine)
- LYN (LYN proto-oncogene, Src family tyrosine kinase)
- MAP2K1 (mitogen-activated protein kinase kinase 1)
- MET (MET proto-oncogene, receptor tyrosine kinase)
- MYC (MYC proto-oncogene, bHLH transcription factor)
- NANOG (Nanog homeobox)
- PLCB3 (phospholipase C beta 3)
- PLCG1 (phospholipase C gamma 1)
- PLCG2 (phospholipase C gamma 2)
- PRKCD (protein kinase C delta)
- PTEN (phosphatase and tensin homolog)
- PTPN6 (protein tyrosine phosphatase non-receptor type 6)
- RARA (retinoic acid receptor alpha)
- RUNX2 (RUNX family transcription factor 2)
- RXRA (retinoid X receptor alpha)
- SH3BP2 (SH3 domain binding protein 2)
- SOCS1 (suppressor of cytokine signaling 1)
- SOX2 (SRY-box transcription factor 2)
- SP1 (Sp1 transcription factor)
- STAT1 (signal transducer and activator of transcription 1)
- STAT3 (signal transducer and activator of transcription 3)
- STAT6 (signal transducer and activator of transcription 6)
- STING1 (stimulator of interferon response cGAMP interactor 1)
- SUZ12 (SUZ12 polycomb repressive complex 2 subunit)
- SYK (spleen associated tyrosine kinase)
- TAB2 (TGF-beta activated kinase 1 (MAP3K7) binding protein 2)
- TRADD (TNFRSF1A associated via death domain)
- TRAF2 (TNF receptor associated factor 2)
- TRAF6 (TNF receptor associated factor 6)
- XIAP (X-linked inhibitor of apoptosis)

Gene list: PMC5273810 F6
Study: PMC5273810
